C5orf56
Homo sapiens, miEAA, NPInter mature

microRNAs (2):
hsa-miR-19b-1-5p, hsa-miR-299-3p
